Gene list: BL2158 (USP34)
Species: Homo sapiens
Database: Harmonizome dataset NURSA Protein Complexes
Set type: protein complex
Association: protein-protein complex associations by identification of protein in complex recovered using IP-MS
Measurement: protein complex by immuno-precipitation followed by mass spectrometry

Genes (465):
AARS1, ABCA9, ACACA, ACTB, ACTBL2, ACTC1, ACTG1, ACTG2, ACTL6A, AGAP3, AHNAK, AIMP2, ALDH1A3, ALDH3A1, ALDOA, ALG3, ALYREF, ANKRD11, ANP32A, ANP32B, ANXA7, APPL1, ARHGDIA, ARHGEF2, ARID2,
ASS1, ATG3, ATXN10, B3GLCT, BAIAP3, BCL7C, BIN2, BLVRB, BPTF, BRD7, C4B, CALR, CAND1, CCAR2, CCS, CCT2, CCT3, CCT4, CCT5, CCT6A, CCT7, CCT8, CDC5L, CDK7, CDSN,
CHD4, CHD5, CHD8, CHTF18, CIZ1, CKAP5, CLASP1, CLASP2, CLIC1, CLTC, CNOT1, CNOT12, COPS8, COPZ1, CPS1, CPSF6, CSE1L, CSNK1A1, CSNK1A1L, CSNK1E, CTNND1, CUL1, CUL4B, CYP24A1, DDB1,
DDX17, DDX21, DDX23, DDX39A, DDX3X, DDX3Y, DDX46, DDX5, DDX50, DHX9, DIAPH1, DIDO1, DNM2, DNPH1, DSG1, DSP, DUT, DYNC1H1, EBNA1BP2, EEF1A1, EEF1A2, EEF1D, EEF1G, EEF2, EFTUD2,
EIF2S1, EIF2S3, EIF4A1, EIF4A2, EIF4A3, EIF4ENIF1, EIF4G1, ELOC, EMSY, ENO3, EPRS1, EWSR1, EXOSC10, EXOSC6, EXOSC8, EXOSC9, F8, FANCI, FASN, FBXO11, FH, FHL3, FIP1L1, FKBP4, FLG,
FLNA, FLYWCH2, FNBP4, FOXP4, FUS, GANAB, GAPDH, GAPVD1, GARS1, GATAD2A, GCN1, GIMAP8, GPI, GTF2I, H1-1, H1-3, H2AC18, H2AC8, H2BC10, H4C16, HCFC1, HDAC1, HDLBP, HELLS, HNRNPA0,
HNRNPA1, HNRNPA2B1, HNRNPA3, HNRNPAB, HNRNPD, HNRNPF, HNRNPK, HNRNPM, HNRNPR, HNRNPU, HRNR, HS3ST5, HSP90AA1, HSP90AB1, HSP90B1, HSPA1B, HSPA1L, HSPA2, HSPA4, HSPA5, HSPA6, HSPA8, HSPA9, HSPB1, HSPD1,
HSPH1, HYOU1, IARS1, IGFBP3, IL16, ILF2, IPO5, IPO7, IQGAP1, IRS2, JUP, KAT14, KATNAL2, KDM5A, KHSRP, KIF23, KIF26A, KIF2C, KIF5C, KIFC1, KPNA1, KPNB1, LDB1, LDHA, LDHB,
LGALS3, LIN54, LMNA, MAGED2, MAGT1, MARS1, MAT2A, MATR3, MBIP, MDC1, MKI67, MOB1A, MTA2, MTHFD1, MTREX, MYH9, MYL6, NACA, NAP1L1, NASP, NAT10, NAXE, NCOR1, NDRG1, NF1,
NIBAN2, NME1, NME2, NOLC1, NONO, NPM1, NUCLEOLIN, NUDC, NUDT21, NUDT5, NUMA1, NUP205, NUP93, OTUB1, PARP1, PATL1, PBRM1, PCBP1, PCBP2, PCBP3, PCNA, PDCD10, PDCD6IP, PDIA3, PDIA6,
PEBP1, PFDN5, PFKP, PGAM1, PGK1, PHF10, PHF12, PHGDH, PKM, PLIN3, PMS2, POLDIP3, POLE, PPIB, PPP1R12A, PPP1R12C, PRDX1, PRDX2, PRDX5, PRDX6, PREP, PRKCSH, PRKDC, PRPF40A, PRPF6,
PRPF8, PRPS1, PSMA1, PSMA2, PSMA3, PSMA5, PSMA7, PSMB1, PSMB3, PSMB4, PSMB5, PSMB6, PSMB8, PSMC2, PSMC3, PSMC5, PSMC6, PSMD1, PSMD11, PSMD2, PSMD3, PSMD7, PSME2, PSME3, PSPC1,
PTBP1, PTGES3, PUF60, RACGAP1, RAD50, RAN, RANBP6, RBBP4, RBBP7, RBM14, RBM15, RBM25, RBM39, RBMXL1, RFC1, RFC2, RFC3, RFC4, RFC5, RIF1, RPA1, RPA2, RPL10A, RPL11, RPL13,
RPL14, RPL19, RPL28, RPL3, RPL35, RPL4, RPL6, RPL7, RPL7A, RPL8, RPLP0, RPLP1, RPS11, RPS13, RPS14, RPS17, RPS18, RPS19, RPS23, RPS27A, RPS3, RPS3A, RPS4Y1, RPS6KA4, RPS8,
RTN4, RUVBL1, RUVBL2, S100A9, SAFB, SART1, SCAF11, SCAF4, SEC16A, SENP8, SEPTIN2, SEPTIN9, SERPINB5, SET, SETD1A, SF3A1, SF3B1, SF3B2, SF3B3, SFN, SFPQ, SKP1, SLTM, SMARCA2, SMARCA4,
SMARCA5, SMARCB1, SMARCC1, SMARCC2, SMARCD1, SMARCD2, SMARCE1, SMC2, SNRNP200, SNRNP40, SNRPA, SNRPD3, SNRPF, SNX3, SOD1, SPAG5, SPTAN1, SPTBN1, SRP14, SRRM2, SSBP2, SSBP3, SSBP4, ST13, STAT1,
STIP1, SUB1, SYMPK, SYNCRIP, TAGLN2, TANC1, TARDBP, TARS1, TBL1XR1, TCOF1, TCP1, TENT2, TJP1, TKT, TLN1, TOP1, TOP2A, TOP2B, TPI1, TPM3, TPR, TRIM28, TRIM54, TRIP13, TUBA1B,
TUBA1C, TUBA3E, TUBB, TUBB2A, TUBB4B, TUBB6, TUBB7P, TXNRD1, U2AF1, U2SURP, UBA1, UBA52, UBAP2L, UBE2K, UBE2L3, UBE2N, UBTF, USP34, USP39, VAT1, VCL, VCP, VIM, VPS35, WDCP,
WDR5, WNK1, WRNIP1, WTAP, XPO1, XRCC6, YBX1, YEATS2, YWHAB, YWHAE, YWHAG, YWHAQ, YWHAZ, ZBTB33, ZZZ3
